Fraser syndrome
Homo sapiens, Enrichr library Rare Diseases GeneRIF Gene Lists

Set type: genes associated with a disease
Resource: https://www.ncbi.nlm.nih.gov/gene/about-generif

Genes (46):
BRCA1, FMR1, KCNH2, GRIP1, ITGB1, CDK5R1, SCN5A, IFIH1, FXR2, MKKS, LMX1B, ITGA8, FXR1, PPARGC1B, MEN1, SMCHD1, GREM1, PRNP, GTF2I, STRA6, BRCA2, FREM1, FREM2, PAPPA2, B9D2,
MKS1, TNFRSF11B, TGFB1, CYP11B2, FRAS1, BBS1, TNFSF11, EGFR, B3GNT2, PCM1, KIAA0586, TMEM231, GHRL, ARL6, B9D1, KCNJ2, CLDN5, SCN1A, SCN1B, CXCL8, IL6
